Gene list: pi-body
Species: Homo sapiens
Database: Harmonizome dataset COMPARTMENTS Text-mining Protein Localization Evidence Scores
Description: A P granule that contains the PIWIL2-TDRD1 module, a set of proteins that act in the primary piRNA pathway. The pi-body corresponds to the cementing material between mitochondria found in gonocytes. (Gene Ontology, GO_0071546)
Set type: cellular component
Association: protein-cellular component associations from automated text-mining of biomedical literature
Measurement: association by text-mining

Genes (25):
TDRD1, PIWIL4, DDX4, TDRD9, TDRKH, MAEL, PIWIL1, TDRD5, DND1, NANOS3, DDX25, TDRD6, DCP1A, SLC25A24, TDRD7, TIAL1, XRN1, LPIN1, TNP1, DDX6, PRM2, CBS, PRM1, CYLD, CREM
